Organism: Homo sapiens
Source: Harmonizome dataset COMPARTMENTS Curated Protein Localization Evidence Scores
Set type: cellular component
Association: protein-cellular component associations by integrating evidence from manual literature curation
Measurement: association by literature curation

Genes (107):
- PPEF2 (protein phosphatase with EF-hand domain 2)
- RHO (rhodopsin)
- PKD1L1 (polycystin 1 like 1, transient receptor potential channel interacting)
- RP1 (RP1 axonemal microtubule associated)
- SPTBN5 (spectrin beta, non-erythrocytic 5)
- TMEM237 (transmembrane protein 237)
- OCRL (OCRL inositol polyphosphate-5-phosphatase)
- FAM161A (FAM161 centrosomal protein A)
- TBCC (tubulin folding cofactor C)
- CCSAP (centriole, cilia and spindle associated protein)
- ARL3 (ARF like GTPase 3)
- UNC119B (unc-119 lipid binding chaperone B)
- PKD2L1 (polycystin 2 like 1, transient receptor potential cation channel)
- GNB1 (G protein subunit beta 1)
- GNAT2 (G protein subunit alpha transducin 2)
- GNAT1 (G protein subunit alpha transducin 1)
- MACIR (macrophage immunometabolism regulator)
- RPGR (retinitis pigmentosa GTPase regulator)
- MYO7A (myosin VIIA)
- OPN1LW (opsin 1, long wave sensitive)
- PDE6A (phosphodiesterase 6A)
- OPN1SW (opsin 1, short wave sensitive)
- PDE6B (phosphodiesterase 6B)
- MKS1 (MKS transition zone complex subunit 1)
- TOPORS (TOP1 binding arginine/serine rich protein, E3 ubiquitin ligase)
- GUCY2F (guanylate cyclase 2F, retinal)
- GUCY2D (guanylate cyclase 2D, retinal)
- OPN1MW2 (opsin 1, medium wave sensitive 2)
- TMEM216 (transmembrane protein 216)
- B9D2 (B9 domain containing 2)
- CEP290 (centrosomal protein 290)
- RP1L1 (RP1 like 1)
- IFT122 (intraflagellar transport 122)
- ABCA4 (ATP binding cassette subfamily A member 4)
- IQCB1 (IQ motif containing B1)
- DHRS3 (dehydrogenase/reductase 3)
- CC2D2A (coiled-coil and C2 domain containing 2A)
- PDE6G (phosphodiesterase 6G)
- RAB8A (RAB8A, member RAS oncogene family)
- MAK (male germ cell associated kinase)
- PCDH15 (protocadherin related 15)
- GNGT1 (G protein subunit gamma transducin 1)
- NPHP1 (nephrocystin 1)
- AHI1 (Abelson helper integration site 1)
- TMEM231 (transmembrane protein 231)
- TMEM17 (transmembrane protein 17)
- PROM1 (prominin 1)
- WDR19 (WD repeat domain 19)
- NAPEPLD (N-acyl phosphatidylethanolamine phospholipase D)
- OPN1MW (opsin 1, medium wave sensitive)
- STRCP1 (stereocilin pseudogene 1)
- B9D1 (B9 domain containing 1)
- BBS4 (Bardet-Biedl syndrome 4)
- RAB8B (RAB8B, member RAS oncogene family)
- TULP1 (TUB like protein 1)
- TCTN1 (tectonic family member 1)
- TTBK2 (tau tubulin kinase 2)
- GUCA1A (guanylate cyclase activator 1A)
- TCTN2 (tectonic family member 2)
- GRK1 (G protein-coupled receptor kinase 1)
- GUCA1C (guanylate cyclase activator 1C)
- GUCA1B (guanylate cyclase activator 1B)
- GRXCR1 (glutaredoxin and cysteine rich domain containing 1)
- TMEM67 (transmembrane protein 67)
- STRC (stereocilin)
- MCHR1 (melanin concentrating hormone receptor 1)
- SSTR3 (somatostatin receptor 3)
- GNAT3 (G protein subunit alpha transducin 3)
- PKD2 (polycystin 2, transient receptor potential cation channel)
- SHANK2 (SH3 and multiple ankyrin repeat domains 2)
- RAB27A (RAB27A, member RAS oncogene family)
- RPGRIP1 (RPGR interacting protein 1)
- CNGB3 (cyclic nucleotide gated channel subunit beta 3)
- NPHP4 (nephrocystin 4)
- PRPH (peripherin)
- KIF3A (kinesin family member 3A)
- INHA (inhibin subunit alpha)
- PRKCA (protein kinase C alpha)
- PHLPP2 (PH domain and leucine rich repeat protein phosphatase 2)
- CETN2 (centrin 2)
- MYO5A (myosin VA)
- IFT88 (intraflagellar transport 88)
- PDC (phosducin)
- SAG (S-antigen visual arrestin)
- CNGA3 (cyclic nucleotide gated channel subunit alpha 3)
- CNGA1 (cyclic nucleotide gated channel subunit alpha 1)
- KCTD10 (potassium channel tetramerization domain containing 10)
- IFT20 (intraflagellar transport 20)
- PTPRK (protein tyrosine phosphatase receptor type K)
- TTC8 (tetratricopeptide repeat domain 8)
- PTGS1 (prostaglandin-endoperoxide synthase 1)
- TUBG1 (tubulin gamma 1)
- MERTK (MER proto-oncogene, tyrosine kinase)
- SEPTIN2 (septin 2)
- MYRIP (myosin VIIA and Rab interacting protein)
- IFT57 (intraflagellar transport 57)
- IFT52 (intraflagellar transport 52)
- ROM1 (retinal outer segment membrane protein 1)
- IFT140 (intraflagellar transport 140)
- CETN3 (centrin 3)
- CETN1 (centrin 1)
- MYO3B (myosin IIIB)
- KNCN (kinocilin)
- ARR3 (arrestin 3)
- USH1C (USH1 protein network component harmonin)
- CDHR1 (cadherin related family member 1)
- CACNA1F (calcium voltage-gated channel subunit alpha1 F)

Set: nonmotile primary cilium
A primary cilium which contains a variable array of axonemal microtubules but does not contain molecular motors. Nonmotile primary cilia are found on many different cell types and function as sensory organelles that concentrate and organize sensory signaling molecules. (Gene Ontology, GO_0031513)
